# Lung_Miura02_21genes

Organism: Homo sapiens
Source: GeneSigDB
Tissue: Lung
Study organism: Human
Platform: Custom cDNA Array
Source paper: PMID 12036940, Table31

Table 3. Genes on chromosomal band 3p21.3 and the fold-difference of their expression levels *Fold-difference in geometric means of 14 smokers divided by 5 nonsmokers. 

Genes (19):
C3orf18, CTDSPL, CYB561D2, EXOG, GORASP1, GPX1, HYAL2, HYAL3, IFRD2, MAPKAPK3, NCKIPSD, PTPN23, RBM6, RHOA, RPSA, SLC25A20, TMEM115, USP4, VILL
